# congenital disorder of deglycosylation 1

Organism: Caenorhabditis elegans
Source: Alliance of Genome Resources disease annotations
Evidence codes: IEA electronic annotation

A carbohydrate metabolic disorder that is characterized by global developmental delay, hypotonia, abnormal involuntary movements, and alacrima or poor tear production and that has material basis in homozygous or compound heterozygous mutation in the NGLY1 gene on chromosome 3p24.

Associated genes (1):
- png-1 (Peptide-N(4)-(N-acetyl-beta-glucosaminyl)asparagine amidase): implicated via orthology, IEA based on NGLY1 (Hsa), Ngly1 (Rno), PNG1 (Sce), Pngl (Dme)

Identifier: DOID:0060728
Synonyms: CDDG; CDDG1; deficiency of N-glycanase 1; NGLY1-CDDG; NGLY1-deficiency; NGLY1-related condition
Parent terms: is a autosomal recessive disease; is a congenital disorder of deglycosylation
